Disease: Ehlers-Danlos syndrome, classic type, 2
Species: Homo sapiens
Database: GenCC gene-disease validity submissions
Identifier: MONDO:0019568

Genes (1):
- COL5A2 (collagen type V alpha 2 chain): strong (autosomal dominant, Genomics England PanelApp); strong (autosomal dominant, Labcorp Genetics (formerly Invitae)) PMID:23587214
